N-acetyl-beta-D-glucosaminide beta-(1,3)-galactosyltransferase activity
Xenopus tropicalis, Gene Ontology annotations

Catalysis of the reaction: an N-acetyl-beta-D-glucosaminyl derivative + UDP-alpha-D-galactose = a beta-D-galactosyl-(1->3)-N-acetyl-beta-D-glucosaminyl derivative + H+ + UDP.

Identifier: GO:0008499
Synonyms: UDP-Gal:beta-GlcNAc beta-1,3-galactosyltransferase activity; UDP-galactose beta-N-acetylglucosamine beta-1,3-galactosyltransferase activity; UDP-galactose:beta-N-acetylglucosamine beta-1,3-galactosyltransferase activity
Parent terms: is a UDP-galactosyltransferase activity; is a beta-1,3-galactosyltransferase activity
Aspect: molecular function
Evidence codes: IBA biological aspect of ancestor; IEA electronic annotation

Genes annotated directly (1):
- b3galt1 (Beta-1,3-galactosyltransferase 1): enables, IEA; IBA

Genes annotated directly: enables, IBA (16):
b3galt2 b3galt2l b3galt2l.10 b3galt2l.13 b3galt2l.9 b3galt5 b3galt5.2 b3galt5.3 b3galt5.4 b3galt5.5 b3galt5l LOC100489278 LOC101732799 LOC101733959 LOC116408582 LOC116409818
